Transcription factor: LIN28A (lin-28 RNA binding posttranscriptional regulator A)
Species: Homo sapiens
Database: ChEA3 tissue library, brain
Content: genes co-expressed with the factor in samples of this tissue

Co-expressed genes (300):
TRIM71, L1TD1, PRTG, DNMT3B, POU5F1, GREB1L, CYP2S1, LIN28B, SALL4, NR6A1, LMNA, IRS4, FGF4, PRKDC, RP5-1155K23.4, FOXA3, RAX, ZFP42, ESRP1, IGF2BP1, VRTN, CAPN6, ECEL1P1, SFRP1, PODXL,
HMGA1, MDK, PKDCC, G3BP1, FZD5, ACTN3, SINHCAF, IGF2BP3, ARID3B, UGT3A2, CD24, SPMIP9, USP44, STK26, CECR2, CCNG1, HNRNPA1, GP2, FAM90A28P, TEAD2, CRIPTO, HSPD1, FEZF1, SLC16A1, NPM1,
ZSCAN10, CLDN6, RAB19, NKX1-2, GPC3, KLRG2, FZD7, ROR1, IPO5, SERBP1, CRABP2, FBN3, CDH1, SKIDA1, CNN2, AP1M2, LRP2, ERBB2, TNFRSF8, EPHA1, NONO, MAGEB17, PAMR1, KCNK5, F11R,
ORM2, MYCLP1, ALPG, SACK1B, SMARCC1, PABPC1, RCC2, RPS25, SNRPFP1, VWDE, ARHGEF34P, RPL18A, CCT4, CSE1L, SRSF1, GRPR, H4C6, TRIM28, LMAN1, FIGNL2, EIF2S3, SALL2, PPP1CC, CEMIP2, EFNA5,
LYPLA1, CTSV, HNRNPC, RPS3, SBK2, SUPT20HL2, SHISA2, DMKN, LARGE2, LAMA1, OTX2, DPPA4, XRCC5, ILF3, CXorf65, KDF1, TMEM88, CCR8, RPLP0, JARID2, DSG2, CRYBG2, DSP, MFAP2, SLC25A13,
PIM2, ALPL, LSR, TMEM97, DLL3, RP6-24A23.6, NUP205, SPINT1, OR7E12P, GSTP1, SEPHS1, SUMO2, EPCAM, AHCY, TJP3, PFAS, SNRPB, EIF4EP2, ZNF217, LTA4H, NIPSNAP1, DSC2, PTBP1, H2BC10, RPL5,
NUCLEOLIN, THBS4, SLC2A3, PARD6B, SDK2, PCDH18, C13orf42, PRMT1, EIF3E, TENT5B, NECTIN2, NLRP7, NAA50, PMEL, ARID3A, VGLL1, FOXB2, AASS, KLHDC7A, TEX13B, MCRIP2P1, H4C13, LGR4, EIF4A1, MMP10,
PKP2, SET, EPB41, ACVR2B, SFRP2, RNASE11, PRDX1, FREM2, SLC7A8, SIX3, MFSD6L, PAWR, CSH1, FRZB, NAP1L1, IGF2BP2, POLD1, ARL5B, KDM1A, EPHB4, BCAT1, DPPA5, RCOR2, CBX2, HEATR1,
GRB7, FRAT2, EIF4B, LRRN1, ALPK3, RPL3P2, KRT18, HAPLN1, RP11-255A11.4, CCT6A, LMNB2, CSDE1, NEUROG3, EIF3A, SMTNL2, ERVV-2, EIF4EBP2, IGDCC3, HMGA2, RPL21, FIGN, IGFBPL1, HNRNPA2B1, FGFR4, SLC25A3,
ARHGEF5, EEF1A1, FAM90A27P, RPL19, CENPVL3, NUP210, RPL15, CDV3, NRAS, PAICS, FOXE3, CCNA2, PTPN13, RP11-432M8.11, HSP90AB1, LAPTM4B, NOS2, CDH3, SLC1A5, H2AC7, QPRT, RPS16P9, EEF1B2, HNRNPU, LMNB1,
RPL8, RBPMS, HSPE1P3, CPVL, UBE3D, SCML2, TP53I11, NEUROD4, RPL23, H2BC14, RP5-831C21.1, KIF26A, SCN4A, RPL10A, TCF3, CHD4, IMPDH2, NSD1, RP11-735A19.2, SPSB4, SLC29A1, AC096664.2, RAB11FIP1, HES3, SLC38A1,
AC009133.22, CCT3, ADAMTS20, H2BC12, SRP9, FRAS1, RPS23, JUP, SSC4D, TPM1, RBMX, HMGN1, PNRC2, PITX2, PGD, KRT8, SAE1, DERA, DESI2, ARID3C, CLDN7, PRAMEF12, FUBP1, SCNN1A, CCL1
